Organism: Homo sapiens
Source: Gene Ontology annotations
Aspect: molecular function
Evidence codes: IBA biological aspect of ancestor; IDA direct assay; IEA electronic annotation; ISS sequence or structural similarity; NAS non-traceable author statement; TAS traceable author statement

Genes annotated directly (18):
- MYL6 (myosin light chain 6): enables, TAS PMID:2304459
- KIF5A (kinesin family member 5A): enables, TAS PMID:7514426
- DYNC1I1 (dynein cytoplasmic 1 intermediate chain 1): enables, TAS PMID:10049579
- KIF2A (kinesin family member 2A): enables, TAS PMID:9177777; IEA
- DNAI1 (dynein axonemal intermediate chain 1): enables, TAS PMID:10577904
- KIF1C (kinesin family member 1C): enables, TAS PMID:9685376; IEA
- KIF18B (kinesin family member 18B): enables, IDA PMID:21820309
- KIF3C (kinesin family member 3C): enables, TAS PMID:9480755
- MYO6 (myosin VI): enables, IEA; ISS
- GPR88 (G protein-coupled receptor 88): enables, ISS; IEA
- PIN1 (peptidylprolyl cis/trans isomerase, NIMA-interacting 1): enables, ISS
- KIF15 (kinesin family member 15): enables, TAS PMID:10878014; IEA
- KLC1 (kinesin light chain 1): enables, TAS PMID:8786116
- DYNC2H1 (dynein cytoplasmic 2 heavy chain 1): enables, NAS PMID:8666668
- MYH9 (myosin heavy chain 9): enables, NAS PMID:12421915; IEA
- MYL3 (myosin light chain 3): enables, IBA; IEA
- MYL6B (myosin light chain 6B): enables, TAS PMID:2304459
- KIF1A (kinesin family member 1A): enables, TAS PMID:7539720; IEA

Genes annotated directly: enables, IEA (38):
KIF1B, KIF2C, MYH1, MYH10, MYH11, MYH13, MYH14, MYH15, MYH2, MYH3, MYH4, MYH6, MYH7, MYH7B, MYH8, MYO10, MYO15A, MYO15B, MYO16, MYO18B, MYO19, MYO1A, MYO1B, MYO1C, MYO1D,
MYO1E, MYO1F, MYO1G, MYO1H, MYO3A, MYO3B, MYO5A, MYO5B, MYO5C, MYO7A, MYO7B, MYO9A, MYO9B

Complexes and other annotated entities (1):
- Dynein-1 complex, variant 1: enables, IDA PMID:24986880

Further genes annotated to more specific terms (60):
- KIF25 (kinesin family member 25)
- DNAH6 (dynein axonemal heavy chain 6)
- KIF7 (kinesin family member 7)
- MYL1 (myosin light chain 1)
- KIF2B (kinesin family member 2B)
- STARD9 (StAR related lipid transfer domain containing 9)
- KIF20B (kinesin family member 20B)
- KIF16B (kinesin family member 16B)
- KIF14 (kinesin family member 14)
- DNAH11 (dynein axonemal heavy chain 11)
- DNAH3 (dynein axonemal heavy chain 3)
- DYNC1H1 (dynein cytoplasmic 1 heavy chain 1)
- KIF4B (kinesin family member 4B)
- CENPE (centromere protein E)
- DNAH12 (dynein axonemal heavy chain 12)
- DNAH5 (dynein axonemal heavy chain 5)
- DYNC1I2 (dynein cytoplasmic 1 intermediate chain 2)
- KIF12 (kinesin family member 12)
- KIF19 (kinesin family member 19)
- DNAH17 (dynein axonemal heavy chain 17)
- DNAH10 (dynein axonemal heavy chain 10)
- KIF9 (kinesin family member 9)
- APPBP2 (amyloid beta precursor protein binding protein 2)
- KIF18A (kinesin family member 18A)
- KIF27 (kinesin family member 27)
- KIF21A (kinesin family member 21A)
- KIF6 (kinesin family member 6)
- DNAL4 (dynein axonemal light chain 4)
- SMC3 (structural maintenance of chromosomes 3)
- DNAH7 (dynein axonemal heavy chain 7)
- KIF28P (kinesin family member 28, pseudogene)
- KIF20A (kinesin family member 20A)
- DNHD1 (dynein heavy chain domain 1)
- DNAH1 (dynein axonemal heavy chain 1)
- DNAH14 (dynein axonemal heavy chain 14)
- DYNLRB1 (dynein light chain roadblock-type 1)
- KIF23 (kinesin family member 23)
- ACTC1 (actin alpha cardiac muscle 1)
- KIF13A (kinesin family member 13A)
- KIF4A (kinesin family member 4A)
- KIF26B (kinesin family member 26B)
- KIF11 (kinesin family member 11)
- KIFC1 (kinesin family member C1)
- KIF3A (kinesin family member 3A)
- KIF17 (kinesin family member 17)
- KIF22 (kinesin family member 22)
- KIFC3 (kinesin family member C3)
- KIF5B (kinesin family member 5B)
- KIF5C (kinesin family member 5C)
- KIFC2 (kinesin family member C2)
- DNAH8 (dynein axonemal heavy chain 8)
- DNAH2 (dynein axonemal heavy chain 2)
- KIF24 (kinesin family member 24)
- KIF13B (kinesin family member 13B)
- DNAI2 (dynein axonemal intermediate chain 2)
- TNNT2 (troponin T2, cardiac type)
- DYNLRB2 (dynein light chain roadblock-type 2)
- DNAH9 (dynein axonemal heavy chain 9)
- KIF3B (kinesin family member 3B)
- KIF21B (kinesin family member 21B)

GO term: cytoskeletal motor activity
Generation of force resulting in movement, for example along a microfilament or microtubule, or in torque resulting in membrane scission or rotation of a flagellum. The energy required is obtained either from the hydrolysis of a nucleoside triphosphate or by an electrochemical proton gradient (proton-motive force).
Identifier: GO:0003774
Parent terms: is a molecular_function
Child terms with annotated genes: microfilament motor activity (40); microtubule motor activity (68)
